Organism: Homo sapiens
Source: ENCORI (starBase), predicted sites supported by Argonaute CLIP-seq

Targets (844):
ABCA2, ABCC5, ABCF3, ABHD2, ABT1, AC009690.1, AC012184.2, AC022400.5, AC024598.1, AC046185.1, AC068946.2, AC106886.5, AC136475.9, AC244197.3, ACACA, ACD, ACHE, ACOX1, ACP2, ACVR1B, ADAM19, ADGRF5, ADIPOR2, AFG3L2, AFMID,
AGO1, AGPAT3, AGRN, AHNAK, AHNAK2, AK4, AKAP13, AKT2, AL031708.1, AL049839.2, AL121758.1, AL358472.7, AL591806.2, ALDH9A1, AMOTL2, AMPD2, ANGEL1, ANKRD46, AP1M2, APPBP2, AREL1, ARHGAP1, ARHGAP5, ARHGDIB, ARID5B,
ARIH1, ARK2N, ARL6IP4, ASAP1, ASB1, ASPNAT, ATF3, ATF7, ATG13, ATG9A, ATP1B1, ATP5PD, ATP6V0A1, ATRN, ATXN1, ATXN2L, ATXN7L3B, B4GALT1, BAG3, BAHCC1, BAHD1, BAP1, BCL2L12, BGN, BLCAP,
BLOC1S5-TXNDC5, BNIP2, BORCS6, BRD3, BSN, BTBD19, BTBD3, BTF3L4, C11orf86, C19orf12, C19orf25, C1orf198, C1QTNF5, CAB39, CABLES2, CACUL1, CAMKK2, CASP7, CAV1, CAVIN3, CBR1, CC2D1A, CCDC6, CCDC85C, CD44,
CD83, CD93, CDC42BPB, CDC42SE1, CDCA5, CDH1, CDK2AP2, CELSR1, CENPB, CEP164, CEP170B, CERK, CERS6, CGGBP1, CHD8, CHERP, CHGA, CHMP4B, CHRM1, CHST11, CHTF8, CIB1, CIC, CIRBP, CLCN6,
CLCN7, CLSTN1, CLTB, CLUH, CNIH1, CNNM4, CNPY3, COL13A1, COL1A1, COL4A2, COL6A2, COLGALT1, COMMD7, COPS7A, CPSF2, CPSF4, CRAMP1, CREB3L1, CREB3L2, CRIM1, CSDE1, CSNK1G2, CSTPP1, CTDSP2, CTSA,
CTSD, CTSZ, CXCL12, CYB561A3, CYB5R5, CYTH1, CYTH3, DAAM2, DAG1, DAGLA, DBN1, DCAF15, DCAKD, DDX19A, DDX39A, DDX5, DENND5A, DERPC, DESI1, DGAT1, DGCR8, DGKD, DHX30, DHX37, DHX38,
DIAPH1, DIP2B, DIRAS1, DISC1, DMKN, DMWD, DNAJC11, DNM2, DOCK8, DPYSL5, DRC4, DUS2, DUSP3, DUSP6, DVL1, DVL3, DYNC1H1, E2F4, EDA, EEIG1, EFHD1, EFNA3, EFNB1, EHD3, EIF1AX,
EIF4ENIF1, EIF4G1, EIF4H, EIF5A, ELK4, ELMO2, ELOVL1, EMILIN2, EML3, EPHB3, EPN2, ERC1, ERCC2, ERI3, ERLIN1, ESAM, ETNK2, ETS1, EXD3, EXOC6B, EXOC7, F11R, FA2H, FAAP20, FADS2,
FAHD1, FAM168A, FAM193B, FAM219A, FAM222B, FAM3A, FAM53B, FANCA, FBLN1, FBXL19, FBXO10, FBXO41, FBXO46, FBXW11, FGFR4, FHIP2B, FLCN, FLVCR1, FLYWCH1, FMN2, FMNL2, FN1, FOXK2, FOXN3, FRAT2,
FRMD4A, FTSJ3, G3BP1, G6PC3, G6PD, GALNT10, GARIN2, GART, GATA3, GATA6, GATAD2A, GET4, GFRA1, GGA1, GGA3, GID4, GIGYF1, GLI3, GLRX5, GLYR1, GMCL1, GMEB2, GOLGA3, GOLGA4, GPATCH2L,
GPATCH8, GPR137C, GPR157, GPRC5A, GRK2, GSK3A, GTPBP1, GUCD1, GUK1, H1-10, H2AZ2, H4C2, HCN2, HDDC3, HDGF, HERPUD2, HEXA, HIBADH, HIGD2A, HIP1, HLA-DRB1, HMGXB4, HNRNPD, HNRNPM, HOMER2,
HOXA3, HOXB13, HP1BP3, HPX, HS6ST1, HSD17B12, HSH2D, HTD2, ICE2, ICMT, IDS, IER2, IFITM1, IFNAR2, IGF1R, IGF2BP1, IKBKB, IKZF2, IL2RG, ILF3, IMPDH1, ING5, INHBB, INTS2, INTS3,
IPO9, IPPK, IRF2BP2, IST1, ITGA2, ITGB3, ITPKB, ITPRIP, IVD, JUP, KAT8, KATNB1, KCNK5, KCNK7, KCTD10, KDELR1, KDM3B, KHDC4, KIF5A, KIF5C, KLF16, KLHDC3, KLHL15, KLHL21, KMT2C,
KMT2D, KMT5B, LDLR, LGALS3BP, LGI3, LLGL1, LMBR1, LMBR1L, LPIN2, LRATD2, LRP8, LRPPRC, LSM14B, LSM4, LSM8, LTAP1, LTN1, LYPD3, LYPLA2, LYRM4, LYRM7, LZTS1, MACROD2, MADD, MAML1,
MAML2, MAN2C1, MANF, MAP1A, MAP2K7, MAP3K1, MAP3K3, MAPK1, MAPK11, MAPK8IP3, MAPK9, MAPKAPK3, MAPKBP1, MARCKSL1, MATCAP1, MAVS, MBD3, MCM3AP, MCRS1, MDK, MDM4, MED22, MEF2D, MEN1, METTL17,
MFRP, MID1, MINPP1, MKNK2, MLEC, MOSMO, MPDU1, MPPED1, MRPS34, MRTFA, MSH6, MTARC1, MTCL2, MXI1, MYADM, MYBBP1A, MYL3, MYRF, N4BP1, NAA60, NACC1, NAPA, NAT9, NCAPH2, NCOA2,
NDRG4, NDST2, NDUFC2, NECAP1, NECTIN1, NEDD8, NEK9, NES, NEU3, NF2, NFAT5, NFIA, NFKBIA, NGFR, NHSL3, NIBAN2, NIPSNAP1, NKX3-2, NLRP1, NOL4L, NOL6, NOP16, NOTCH1, NOTCH2, NOTCH3,
NPAS2, NPLOC4, NPR2, NPRL3, NPTX1, NR6A1, NRAS, NRP1, NSD2, NT5DC2, NUAK1, NUCKS1, NUDCD3, NUDT3, NUDT8, NXF1, OAF, OBSL1, OCRL, ONECUT2, ONECUT3, OPA3, ORC6, OSBP2, OSBPL8,
OTUB1, OXSR1, P2RY6, PACRGL, PACS1, PAFAH1B2, PAFAH1B3, PANK3, PARD6G, PARS2, PBXIP1, PCBP4, PCDH1, PDE3A, PDE4B, PDGFB, PDLIM1, PDLIM5, PDLIM7, PDPK1, PDPN, PDPR, PDXP, PEAK1, PEDS1,
PELP1, PGAP6, PGD, PGP, PGPEP1, PHAF1, PHC2, PHETA1, PHF19, PHF21A, PHYHIP, PIDD1, PIEZO1, PIGN, PINX1, PIP5K1C, PISD, PITPNA, PITPNM2, PKDCC, PKIA, PKM, PLA2G15, PLAT, PLCG1,
PLD3, PLK3, PLXNA1, PMP22, PNPLA3, POGZ, POLA1, POLDIP3, POLE3, POLR1A, POLR2C, POM121, POM121C, POR, POU2F1, PPIB, PPIH, PPIL2, PPP1R14C, PPP1R3D, PPP3CA, PPP4C, PRKAA1, PRKAA2, PRKAR1A,
PRKCD, PRKCSH, PRMT2IP, PROM2, PSD3, PSMB5, PSRC1, PTAR1, PTGES, PTMS, PTPRE, PTPRF, PTPRU, PUM1, PVR, PYCR1, PYGL, QSOX1, R3HDM4, RAB1B, RAB40C, RAC2, RAD23A, RAD9A, RADIL,
RALBP1, RASSF5, RBL1, RBM12, RBM12B, RBM14, RBMS1, RCC1, RCN3, RELA, REPIN1, RETREG2, RFC3, RFT1, RGP1, RHBDD1, RHBDD2, RHOA, RHOF, RIMS3, RIPOR2, RIT1, RMDN3, RMND5A, RNF216,
RNF26, RNF4, RNF44, ROBO4, ROCK2, RPL12, RPP14, RPS10-NUDT3, RRAGD, RREB1, RRM2B, RRP15, RRP1B, RSF1, RSKR, RTEL1-TNFRSF6B, RTL10, S1PR3, SACK1G, SACS, SAE1, SAMD10, SAR1B, SCAMP3, SCAMP5,
SCAP, SCYL1, SDC1, SDC3, SEMA4F, SEPTIN11, SERPINA1, SERPINA3, SERPING1, SETX, SEZ6L, SF1, SF3B2, SGPL1, SHISA5, SIPA1L3, SIX5, SLC12A9, SLC1A4, SLC23A2, SLC25A1, SLC25A19, SLC25A22, SLC29A2, SLC29A4,
SLC31A1, SLC35B4, SLC35E1, SLC39A1, SLC39A13, SLC43A2, SLC46A1, SLC52A3, SLC7A1, SLC7A2, SMARCC1, SMC1A, SMG7, SMOC1, SMYD5, SNAP29, SNAPC3, SNRNP70, SNTB2, SNW1, SNX17, SNX19, SNX29, SNX5, SNX9,
SORBS3, SOX6, SOX7, SPATA33, SPECC1L, SPIN4, SPOCD1, SPPL3, SPTLC2, SQSTM1, SRC, SRCAP, SRD5A1, SRP68, SRP72, SRRM2, SRXN1, SSH1, ST7, STARD4, STAT3, STAT6, STK25, STK35, STK40,
STRADA, SUN1, SURF4, SUSD6, SYK, SYN1, SYNGAP1, SYNGR3, SYNPO, SYNRG, TAF6, TANC2, TAOK2, TBC1D16, TBC1D4, TBC1D5, TCEAL8, TCF3, TCF7L2, TECPR1, TECPR2, TET3, TEX261, TF, TGM2,
THOC5, THRB, THY1, TIMP3, TIRAP, TMED1, TMEM101, TMEM107, TMEM147, TMEM164, TMEM184B, TMEM201, TMEM214, TMEM245, TMEM256, TMEM41B, TMEM59, TMEM63B, TMEM94, TMSB4X, TNFRSF12A, TNFRSF6B, TNKS, TNKS2, TNRC18,
TNRC6C, TNS3, TOM1L2, TOMM40, TOP3A, TPM4, TPRA1, TRAF4, TRAM2, TRIM14, TRIM29, TRIM54, TRIM59, TRIP11, TSC2, TSKU, TSPAN7, TTYH3, TUSC2, TXLNA, TXLNG, TXNDC5, TYW2, UBA1, UBA52,
UBALD2, UBAP2L, UBE2L3, UBE2N, UBE3C, UBE4B, UBL4A, UBR4, UGGT1, UHMK1, UNC13B, UNK, UPF1, USF2, USP22, USP33, USP36, USP9X, VANGL1, VAPB, VDAC1, VKORC1L1, VPS13B, WASF2, WBP1L,
WDR33, WDR5, WNK4, WNT5A, XIRP1, XKR7, XPO1, XRCC3, XRCC5, XYLB, YIF1A, YWHAG, YWHAH, YWHAZ, Z83844.2, ZBED6, ZBTB20, ZBTB39, ZC3H11A, ZC3H12A, ZC3H12C, ZC3H18, ZDHHC9, ZFHX3, ZFYVE26,
ZKSCAN1, ZKSCAN8, ZNF106, ZNF275, ZNF276, ZNF324, ZNF365, ZNF384, ZNF395, ZNF512B, ZNF589, ZNF592, ZNF618, ZNF704, ZNF710, ZNF740, ZNF75D, ZNF76, ZNF891

microRNA: hsa-miR-4640-5p
